microRNA set: RCE1
Species: Homo sapiens
Database: miEAA, NPInter mature

microRNAs (3):
hsa-miR-429, hsa-miR-200c-3p, hsa-miR-328-3p
